Organism: Homo sapiens
Source: Harmonizome dataset GO Biological Process Annotations 2023
Set type: biological process
Association: gene-biological process associations from curated gene annotations
Measurement: association by literature curation

Genes (19):
APOD DHFR DPYSL3 FLRT3 FOLR1 GAP43 MAPK8IP3 MORN4 MTR NREP P2RX4 P2RY12 PLCG2 RTN4RL1 RTN4RL2 SARM1 SOD1 TREM2 TYROBP

Gene list: response to axon injury
Any process that results in a change in state or activity of a cell or an organism (in terms of movement, secretion, enzyme production, gene expression, etc.) as a result of an axon injury stimulus. (Gene Ontology, GO_0048678)
Link: http://amigo.geneontology.org/amigo/term/GO_0048678
